microRNA: hsa-miR-520b
Species: Homo sapiens
Database: miRecords validated targets

Validated targets (1):
- MICA (MHC class I polypeptide-related sequence A): PMID 19109132
